# fibronectin binding (GO:0001968)

Organism: Homo sapiens
Source: miEAA, GO Annotations indirect mature

microRNAs (532):
hsa-let-7a-5p, hsa-let-7b-5p, hsa-let-7c-5p, hsa-let-7d-5p, hsa-let-7e-5p, hsa-let-7f-5p, hsa-let-7g-5p, hsa-let-7i-5p, hsa-miR-1-3p, hsa-miR-1-5p, hsa-miR-101-3p, hsa-miR-101-5p, hsa-miR-106a-3p, hsa-miR-106a-5p, hsa-miR-106b-5p, hsa-miR-107, hsa-miR-1193, hsa-miR-1205, hsa-miR-1207-3p, hsa-miR-122-5p, hsa-miR-1224-5p, hsa-miR-1226-3p, hsa-miR-1228-3p, hsa-miR-1229-3p, hsa-miR-1237-3p,
hsa-miR-1238-5p, hsa-miR-124-3p, hsa-miR-1248, hsa-miR-1252-3p, hsa-miR-1256, hsa-miR-125a-3p, hsa-miR-125a-5p, hsa-miR-126-3p, hsa-miR-126-5p, hsa-miR-1264, hsa-miR-1266-3p, hsa-miR-1270, hsa-miR-1273h-5p, hsa-miR-1277-5p, hsa-miR-1285-3p, hsa-miR-1287-5p, hsa-miR-1293, hsa-miR-130a-3p, hsa-miR-130b-3p, hsa-miR-132-3p, hsa-miR-1321, hsa-miR-133a-3p, hsa-miR-134-5p, hsa-miR-135a-5p, hsa-miR-135b-5p,
hsa-miR-140-3p, hsa-miR-140-5p, hsa-miR-141-5p, hsa-miR-142-3p, hsa-miR-143-3p, hsa-miR-145-5p, hsa-miR-1470, hsa-miR-147a, hsa-miR-148a-3p, hsa-miR-148b-3p, hsa-miR-149-3p, hsa-miR-150-5p, hsa-miR-151a-3p, hsa-miR-152-3p, hsa-miR-155-5p, hsa-miR-15a-5p, hsa-miR-15b-5p, hsa-miR-16-1-3p, hsa-miR-16-2-3p, hsa-miR-16-5p, hsa-miR-17-3p, hsa-miR-17-5p, hsa-miR-181a-5p, hsa-miR-182-5p, hsa-miR-1827,
hsa-miR-183-3p, hsa-miR-183-5p, hsa-miR-185-5p, hsa-miR-186-5p, hsa-miR-18a-3p, hsa-miR-18b-3p, hsa-miR-1909-5p, hsa-miR-190a-3p, hsa-miR-1910-3p, hsa-miR-1910-5p, hsa-miR-1913, hsa-miR-192-5p, hsa-miR-193a-3p, hsa-miR-193b-3p, hsa-miR-195-3p, hsa-miR-195-5p, hsa-miR-196a-5p, hsa-miR-197-3p, hsa-miR-197-5p, hsa-miR-1972, hsa-miR-198, hsa-miR-199a-3p, hsa-miR-199a-5p, hsa-miR-19a-3p, hsa-miR-19a-5p,
hsa-miR-19b-1-5p, hsa-miR-19b-2-5p, hsa-miR-19b-3p, hsa-miR-200b-3p, hsa-miR-200c-3p, hsa-miR-202-3p, hsa-miR-203a-3p, hsa-miR-204-5p, hsa-miR-205-3p, hsa-miR-205-5p, hsa-miR-2052, hsa-miR-206, hsa-miR-20a-5p, hsa-miR-20b-5p, hsa-miR-21-5p, hsa-miR-210-3p, hsa-miR-211-3p, hsa-miR-211-5p, hsa-miR-2114-5p, hsa-miR-2115-5p, hsa-miR-2116-3p, hsa-miR-215-5p, hsa-miR-218-5p, hsa-miR-221-5p, hsa-miR-223-3p,
hsa-miR-223-5p, hsa-miR-24-3p, hsa-miR-2467-3p, hsa-miR-25-3p, hsa-miR-27b-3p, hsa-miR-296-3p, hsa-miR-296-5p, hsa-miR-297, hsa-miR-299-3p, hsa-miR-299-5p, hsa-miR-29a-3p, hsa-miR-29b-2-5p, hsa-miR-29b-3p, hsa-miR-29c-3p, hsa-miR-301a-3p, hsa-miR-301b-3p, hsa-miR-302d-3p, hsa-miR-3065-5p, hsa-miR-30a-3p, hsa-miR-30a-5p, hsa-miR-30b-3p, hsa-miR-30c-1-3p, hsa-miR-30c-2-3p, hsa-miR-30c-5p, hsa-miR-3119,
hsa-miR-3121-3p, hsa-miR-3121-5p, hsa-miR-3122, hsa-miR-3124-3p, hsa-miR-3125, hsa-miR-3126-5p, hsa-miR-3136-3p, hsa-miR-3145-3p, hsa-miR-3149, hsa-miR-3150b-3p, hsa-miR-3157-3p, hsa-miR-3163, hsa-miR-3176, hsa-miR-3187-5p, hsa-miR-3190-3p, hsa-miR-32-5p, hsa-miR-320a-3p, hsa-miR-320c, hsa-miR-323b-3p, hsa-miR-324-3p, hsa-miR-329-3p, hsa-miR-330-3p, hsa-miR-331-3p, hsa-miR-335-5p, hsa-miR-338-3p,
hsa-miR-342-3p, hsa-miR-34a-3p, hsa-miR-34a-5p, hsa-miR-34b-3p, hsa-miR-34c-5p, hsa-miR-3529-3p, hsa-miR-3609, hsa-miR-361-3p, hsa-miR-361-5p, hsa-miR-3612, hsa-miR-3613-3p, hsa-miR-3619-3p, hsa-miR-362-3p, hsa-miR-3622a-3p, hsa-miR-3622b-3p, hsa-miR-3622b-5p, hsa-miR-363-5p, hsa-miR-3646, hsa-miR-3662, hsa-miR-3665, hsa-miR-3666, hsa-miR-3667-3p, hsa-miR-3672, hsa-miR-3689a-3p, hsa-miR-3689b-3p,
hsa-miR-3689c, hsa-miR-369-3p, hsa-miR-3714, hsa-miR-371b-3p, hsa-miR-372-3p, hsa-miR-373-3p, hsa-miR-374a-5p, hsa-miR-374b-3p, hsa-miR-374b-5p, hsa-miR-375-3p, hsa-miR-377-5p, hsa-miR-378a-3p, hsa-miR-378g, hsa-miR-379-3p, hsa-miR-380-3p, hsa-miR-380-5p, hsa-miR-383-3p, hsa-miR-383-5p, hsa-miR-3910, hsa-miR-3913-5p, hsa-miR-3915, hsa-miR-3916, hsa-miR-3922-3p, hsa-miR-3924, hsa-miR-3925-5p,
hsa-miR-3926, hsa-miR-3928-3p, hsa-miR-3928-5p, hsa-miR-3934-5p, hsa-miR-3941, hsa-miR-410-3p, hsa-miR-411-3p, hsa-miR-423-3p, hsa-miR-424-5p, hsa-miR-4257, hsa-miR-4263, hsa-miR-4264, hsa-miR-4266, hsa-miR-4268, hsa-miR-4270, hsa-miR-4276, hsa-miR-4284, hsa-miR-4287, hsa-miR-429, hsa-miR-4292, hsa-miR-4295, hsa-miR-4302, hsa-miR-4306, hsa-miR-4307, hsa-miR-4308,
hsa-miR-4314, hsa-miR-432-3p, hsa-miR-4328, hsa-miR-433-3p, hsa-miR-4418, hsa-miR-4433a-3p, hsa-miR-4434, hsa-miR-4441, hsa-miR-4446-5p, hsa-miR-4450, hsa-miR-4452, hsa-miR-4458, hsa-miR-4464, hsa-miR-4469, hsa-miR-4483, hsa-miR-4486, hsa-miR-4493, hsa-miR-4495, hsa-miR-4497, hsa-miR-449a, hsa-miR-449b-5p, hsa-miR-4500, hsa-miR-450a-1-3p, hsa-miR-450b-3p, hsa-miR-4516,
hsa-miR-451b, hsa-miR-4521, hsa-miR-4524a-5p, hsa-miR-4524b-5p, hsa-miR-4528, hsa-miR-4531, hsa-miR-4537, hsa-miR-454-3p, hsa-miR-455-3p, hsa-miR-4633-5p, hsa-miR-4637, hsa-miR-4644, hsa-miR-4650-5p, hsa-miR-4655-5p, hsa-miR-466, hsa-miR-4667-3p, hsa-miR-4672, hsa-miR-4685-3p, hsa-miR-4688, hsa-miR-4689, hsa-miR-4690-3p, hsa-miR-4695-5p, hsa-miR-4697-3p, hsa-miR-4708-5p, hsa-miR-4713-5p,
hsa-miR-4714-3p, hsa-miR-4717-5p, hsa-miR-4719, hsa-miR-4720-5p, hsa-miR-4726-3p, hsa-miR-4728-5p, hsa-miR-4733-3p, hsa-miR-4733-5p, hsa-miR-4735-5p, hsa-miR-4739, hsa-miR-4748, hsa-miR-4755-5p, hsa-miR-4756-5p, hsa-miR-4758-5p, hsa-miR-4768-3p, hsa-miR-4768-5p, hsa-miR-4770, hsa-miR-4773, hsa-miR-4775, hsa-miR-4779, hsa-miR-4784, hsa-miR-4786-5p, hsa-miR-4789-5p, hsa-miR-4794, hsa-miR-4795-3p,
hsa-miR-4796-3p, hsa-miR-4797-3p, hsa-miR-4797-5p, hsa-miR-4799-3p, hsa-miR-486-3p, hsa-miR-487b-3p, hsa-miR-491-5p, hsa-miR-495-3p, hsa-miR-497-5p, hsa-miR-5000-5p, hsa-miR-5003-3p, hsa-miR-5003-5p, hsa-miR-5006-3p, hsa-miR-501-5p, hsa-miR-5011-5p, hsa-miR-503-5p, hsa-miR-504-5p, hsa-miR-506-3p, hsa-miR-5088-3p, hsa-miR-5089-5p, hsa-miR-509-3-5p, hsa-miR-509-5p, hsa-miR-510-3p, hsa-miR-511-3p, hsa-miR-513c-5p,
hsa-miR-514b-5p, hsa-miR-5189-5p, hsa-miR-5190, hsa-miR-5193, hsa-miR-5197-5p, hsa-miR-519d-3p, hsa-miR-520d-5p, hsa-miR-520g-3p, hsa-miR-520h, hsa-miR-524-5p, hsa-miR-526b-3p, hsa-miR-532-3p, hsa-miR-532-5p, hsa-miR-544b, hsa-miR-545-5p, hsa-miR-548a-3p, hsa-miR-548aa, hsa-miR-548ah-5p, hsa-miR-548ap-3p, hsa-miR-548ar-3p, hsa-miR-548at-5p, hsa-miR-548az-3p, hsa-miR-548az-5p, hsa-miR-548c-3p, hsa-miR-548e-3p,
hsa-miR-548f-3p, hsa-miR-548l, hsa-miR-548n, hsa-miR-548s, hsa-miR-548t-3p, hsa-miR-548t-5p, hsa-miR-5571-5p, hsa-miR-5579-5p, hsa-miR-5580-3p, hsa-miR-5580-5p, hsa-miR-5582-3p, hsa-miR-5588-5p, hsa-miR-563, hsa-miR-567, hsa-miR-568, hsa-miR-5680, hsa-miR-5682, hsa-miR-5685, hsa-miR-5688, hsa-miR-5692a, hsa-miR-5692b, hsa-miR-5692c, hsa-miR-5693, hsa-miR-5694, hsa-miR-5696,
hsa-miR-5703, hsa-miR-5705, hsa-miR-576-5p, hsa-miR-579-3p, hsa-miR-583, hsa-miR-584-5p, hsa-miR-587, hsa-miR-590-3p, hsa-miR-590-5p, hsa-miR-593-5p, hsa-miR-598-5p, hsa-miR-603, hsa-miR-605-3p, hsa-miR-6077, hsa-miR-6083, hsa-miR-6085, hsa-miR-6086, hsa-miR-6088, hsa-miR-6089, hsa-miR-612, hsa-miR-6126, hsa-miR-616-3p, hsa-miR-623, hsa-miR-625-3p, hsa-miR-627-3p,
hsa-miR-640, hsa-miR-646, hsa-miR-648, hsa-miR-6499-3p, hsa-miR-650, hsa-miR-6504-3p, hsa-miR-6507-5p, hsa-miR-651-5p, hsa-miR-6511a-5p, hsa-miR-6513-5p, hsa-miR-6516-5p, hsa-miR-653-5p, hsa-miR-656-3p, hsa-miR-657, hsa-miR-659-3p, hsa-miR-660-3p, hsa-miR-664a-5p, hsa-miR-664b-3p, hsa-miR-670-3p, hsa-miR-670-5p, hsa-miR-6716-5p, hsa-miR-6724-5p, hsa-miR-6728-5p, hsa-miR-6733-3p, hsa-miR-6740-5p,
hsa-miR-6743-5p, hsa-miR-6745, hsa-miR-6748-5p, hsa-miR-6749-3p, hsa-miR-675-3p, hsa-miR-6754-5p, hsa-miR-6756-5p, hsa-miR-6759-5p, hsa-miR-6765-3p, hsa-miR-6766-5p, hsa-miR-6769a-5p, hsa-miR-6769b-5p, hsa-miR-6773-5p, hsa-miR-6777-5p, hsa-miR-6778-3p, hsa-miR-6779-5p, hsa-miR-6780a-5p, hsa-miR-6783-5p, hsa-miR-6785-5p, hsa-miR-6788-5p, hsa-miR-6789-5p, hsa-miR-6791-3p, hsa-miR-6791-5p, hsa-miR-6793-5p, hsa-miR-6799-5p,
hsa-miR-6806-3p, hsa-miR-6813-5p, hsa-miR-6815-3p, hsa-miR-6825-5p, hsa-miR-6829-3p, hsa-miR-6830-3p, hsa-miR-6833-3p, hsa-miR-6835-3p, hsa-miR-6838-5p, hsa-miR-6849-3p, hsa-miR-6856-3p, hsa-miR-6857-5p, hsa-miR-6858-5p, hsa-miR-6859-5p, hsa-miR-6860, hsa-miR-6864-3p, hsa-miR-6868-3p, hsa-miR-6870-3p, hsa-miR-6871-3p, hsa-miR-6873-3p, hsa-miR-6873-5p, hsa-miR-6875-5p, hsa-miR-6882-5p, hsa-miR-6883-5p, hsa-miR-6889-5p,
hsa-miR-6890-3p, hsa-miR-7-1-3p, hsa-miR-7-2-3p, hsa-miR-7-5p, hsa-miR-7106-5p, hsa-miR-7155-3p, hsa-miR-7162-3p, hsa-miR-718, hsa-miR-759, hsa-miR-764, hsa-miR-766-5p, hsa-miR-769-3p, hsa-miR-769-5p, hsa-miR-7702, hsa-miR-7977, hsa-miR-8066, hsa-miR-8073, hsa-miR-8084, hsa-miR-8485, hsa-miR-887-5p, hsa-miR-892b, hsa-miR-9-3p, hsa-miR-9-5p, hsa-miR-92a-2-5p, hsa-miR-92a-3p,
hsa-miR-92b-3p, hsa-miR-93-5p, hsa-miR-942-3p, hsa-miR-942-5p, hsa-miR-95-5p, hsa-miR-96-3p, hsa-miR-98-5p
